# diacylglycerol catabolic process

Organism: Macaca mulatta
Source: Gene Ontology annotations
Aspect: biological process
Evidence codes: IBA biological aspect of ancestor; IEA electronic annotation

The chemical reactions and pathways resulting in the breakdown of diacylglycerol, a glyceride in which any two of the R groups (positions not specified) are acyl groups while the remaining R group can be either H or an alkyl group.

Genes annotated directly (5):
- AADAC (arylacetamide deacetylase): involved in, IBA; IEA
- DGKD (diacylglycerol kinase delta): involved in, IEA
- DAGLB (diacylglycerol lipase beta): involved in, IBA
- APOA2 (apolipoprotein A2): involved in, IEA
- DAGLA (diacylglycerol lipase alpha): involved in, IBA; IEA

Identifier: GO:0046340
Synonyms: diacylglycerol breakdown; diacylglycerol catabolism; diacylglycerol degradation; diglyceride catabolism
Parent terms: is a diacylglycerol metabolic process; is a acylglycerol catabolic process
